Organism: Homo sapiens
Source: Human Phenotype Ontology gene annotations

Genes with this phenotype in their diseases (19):
- ADAR (adenosine deaminase RNA specific): Aicardi-Goutieres syndrome 6 (OMIM:615010, 1/11)
- ATP1A2 (ATPase Na+/K+ transporting subunit alpha 2): Familial or sporadic hemiplegic migraine (ORPHA:569, frequent)
- CACNA1A (calcium voltage-gated channel subunit alpha1 A): Familial or sporadic hemiplegic migraine (ORPHA:569, frequent)
- CMPK2 (cytidine/uridine monophosphate kinase 2): Idiopathic Basal Ganglia Calcification 10 (OMIM:621018, 1/1)
- DCLRE1C (DNA cross-link repair 1C): Omenn syndrome (OMIM:603554, 1/1)
- FAS (Fas cell surface death receptor): Vogt-Koyanagi-Harada disease (ORPHA:3437, very frequent)
- HLA-DRB1 (major histocompatibility complex, class II, DR beta 1): Vogt-Koyanagi-Harada disease (ORPHA:3437, very frequent)
- LSM11 (LSM11, U7 small nuclear RNA associated): Aicardi-Goutieres syndrome 8 (OMIM:619486, 2/2)
- NOTCH2NLC (notch 2 N-terminal like C): neuronal intranuclear inclusion disease (OMIM:603472, 5/39)
- PRF1 (perforin 1): Familial hemophagocytic lymphohistiocytosis (ORPHA:540, frequent); familial hemophagocytic lymphohistiocytosis 2 (OMIM:603553, 25/49)
- PRRT2 (proline rich transmembrane protein 2): Familial or sporadic hemiplegic migraine (ORPHA:569, frequent)
- PTPN22 (protein tyrosine phosphatase non-receptor type 22): Vogt-Koyanagi-Harada disease (ORPHA:3437, very frequent)
- RAG1 (recombination activating 1): Omenn syndrome (OMIM:603554, 1/1)
- RAG2 (recombination activating 2): Omenn syndrome (OMIM:603554, 1/1)
- SCN1A (sodium voltage-gated channel alpha subunit 1): Familial or sporadic hemiplegic migraine (ORPHA:569, frequent)
- SLC13A3 (solute carrier family 13 member 3): leukoencephalopathy, acute reversible, with increased urinary alpha-ketoglutarate (OMIM:618384, 1/2)
- STX11 (syntaxin 11): Familial hemophagocytic lymphohistiocytosis (ORPHA:540, frequent)
- STXBP2 (syntaxin binding protein 2): Familial hemophagocytic lymphohistiocytosis (ORPHA:540, frequent)
- UNC13D (unc-13 homolog D): Familial hemophagocytic lymphohistiocytosis (ORPHA:540, frequent)

Further genes annotated to more specific terms (13):
TICAM1 TLR3 IRF3 SAMHD1 RNASEH2C RNASEH2A TREX1 TBK1 TRAF3 IFIH1 UNC93B1 RNASEH2B RNU7-1

Phenotype: CSF pleocytosis
An increased white blood cell count in the cerebrospinal fluid.
Identifier: HP:0012229
Synonyms: Cerebrospinal fluid pleocytosis; Increased leukocyte count in CSF
Parent terms: is a Abnormal cerebrospinal fluid morphology
Child terms with annotated genes: CSF lymphocytic pleiocytosis (19)
